Organism: Danio rerio
Source: Gene Ontology annotations
Aspect: molecular function
Evidence codes: IBA biological aspect of ancestor; IEA electronic annotation

Genes annotated directly (1):
- pcyt1bb: enables, IEA; IBA

GO term: choline-phosphate cytidylyltransferase activity
Catalysis of the reaction: CTP + choline phosphate = diphosphate + CDP-choline.
Identifier: GO:0004105
Synonyms: CTP:choline-phosphate cytidylyltransferase activity
Parent terms: is a cytidylyltransferase activity
